Organism: Pseudomonas aeruginosa PAO1
Source: Gene Ontology annotations
Aspect: molecular function
Evidence codes: IBA biological aspect of ancestor

Genes annotated directly (1):
- PA3175 (formimidoylglutamase): enables, IBA

GO term: agmatinase activity
Catalysis of the reaction: agmatine + H2O = putrescine + urea.
Identifier: GO:0008783
Parent terms: is a hydrolase activity, acting on carbon-nitrogen (but not peptide) bonds, in linear amidines
